Energy dependent regulation of mTOR by LKB1-AMPK
Rattus norvegicus, Reactome, Enrichment Map gene sets

Identifier: 10185067
Note: members projected from human orthologs

Genes (28):
Lamtor4, Prkag2, Cab39, Mlst8, Tsc2, Stk11, Prkag3, Slc38a9, Cab39l, Rraga, Prkab1, Rragd, Strada, Tsc1, Prkab2, Lamtor1, Prkag1, Mtor, Ppm1a, Rheb, Rragc, Stradb, Rragb, Lamtor3, ENSRNOG00000066475,
Rptor, Prkaa1, Lamtor5
